Set: P-CRESOL CTD 00001567
Species: Homo sapiens
Database: Enrichr library DSigDB
Set type: genes related to a drug: targets, kinase assay hits, perturbation signatures and literature links
Resource: http://tanlab.ucdenver.edu/DSigDB/DSigDBv1.0/

Genes (11):
- ALB (albumin)
- CX3CL1 (C-X3-C motif chemokine ligand 1)
- CYP1A2 (cytochrome P450 family 1 subfamily A member 2)
- CYP2D6 (cytochrome P450 family 2 subfamily D member 6 (gene/pseudogene))
- CYP2E1 (cytochrome P450 family 2 subfamily E member 1)
- ESR1 (estrogen receptor 1)
- F11R (F11 receptor)
- ICAM1 (intercellular adhesion molecule 1)
- IL1B (interleukin 1 beta)
- TNF (tumor necrosis factor)
- VCAM1 (vascular cell adhesion molecule 1)
